ZNF12 (zinc finger protein 12)
Homo sapiens, ChEA3 tissue library, breast

Content: genes co-expressed with the factor in samples of this tissue

Co-expressed genes (300):
RBAK MED13 HECTD1 MAP4K3 DHX40 SPOPL TOP2B ZNF572 KDM5B ZNF217 ZFP62 CAND1 APPBP2 TLK2 SP3 GAPVD1 DDX6 RNF139 ATMIN ZNF627 INTS2 SLC9A2 NRIP1 BRWD1 RPS6KB1
PPP1R15B EPB41L5 NMD3 PPP6R3 ARHGAP12 CPNE3 CHD6 UBE4A EIF4B SACK1B CMTR2 ZMYND11 ZBTB6 ZFP1 NBN ZNF845 DPY19L4 SPTSSB ZDHHC20 PRELID3B LMBR1 SLC38A1 ZMYM2 TRIM37 FAM199X
B3GALNT1 MREG ZNF148 RBM12B SCAF8 CLTC NCOA3 MIER3 SNX4 ATG2B ATP9A CSDE1 ANKIB1 SIKE1 ZNF510 UBR3 ERCC6L2 ZNF322 NRCAM RBM27 GNA13 SOCS4 CCNT1 ADAMTS19 PLEKHF2
SMG8 PMS2 PDIK1L BAG5 TBK1 ZBTB41 INPP4B RP3-382I10.7 ZNF140 BCLAF1 PRKAR1A COG3 SLC25A24 HEATR6 USP32 CCDC47 RRN3 SF3B1 ZBTB26 OTUD6B OXR1 RAB22A DMXL2 DICER1 HMGN1
PDS5B AP1G1 MATR3 ASB7 LMBRD2 SIX4 ZBTB1 LRRC1 BRIP1 COIL BAGE2 RANBP2 ZNF75D MAP3K2 SYNJ2BP ARID2 AGGF1 PIK3R4 ATAD2B PPM1D ZNF443 PPP1R3D FAM106DP SYTL2 TRPM7
ZC3H11A GRHL2 TRIQK SPIN1 DCDC2 ARFGEF2 DMXL1 TMED8 LNX2 NRAS ANKRD18EP SPICE1 BIRC6 FEM1B ZNF138 SMIM14 MTMR4 ZBTB33 HAPSTR1 DYRK2 SLC35A1 SP1 ACAP2 GPD1L CEP350
RPE KMT5B WAPL SMARCD2 FAM91A1 OSGIN2 HIPK1 SNX14 STRBP ZNF823 DCP2 SYDE2 MB21D2 ZBTB11 SETX SNX13 CCDC117 ATP6V1A ZNF252P DNAJC13 IREB2 ARPP19 ZBED6 ZNF254 GAN
SLC44A1 TOGARAM1 LTN1 CHD8 SLC25A36 NEBL SCAMP1 PDS5A SAMD15 RABGAP1 DDX42 STAM2 GTF2I AP4E1 ZNF484 FBXW11 ATR RALGAPA1 PTBP3 STAG1 MYO5C MAP3K7 GOLGA5 DMRTA1 DIDO1
SETDB1 ZNF433 PSMD6 SEMA3C PARG ERI2 TBC1D5 SLC39A9 MON2 KLHL28 NSD1 LRRC37A16P ZFP90 CCNT2 PCMTD2 ARL5B XIAP SLC35F5 KLHL12 XPO1 RC3H2 GFRA1 NET1 LRPPRC PARD6B
ZNF24 TUBD1 IDE ZBTB10 NUDT12 PPP4R2 ZNF84 HELZ FAM171B ISOC1 RMDN1 SUCO TASP1 CIPC PCDHA11 ALG10 UGDH TSPYL1 MIB1 NOL11 TBC1D30 CRNKL1 CREBZF TAF7 HLTF
ZDHHC23 SYT10 STYX MARCHF7 FBXO21 UBR5 LRRC58 LEMD3 TMEM184C DHX9 ZNF680 CDK13 NECAB1 PRICKLE2 GPHRB ZNF564 STX6 FHIP2A HENMT1 CDYL2 DNAJB14 TRUB1 MAP10 H3C6 HACD3
SUDS3 FAM120AOS CDC50B MGA VSIG10 SYTL5 LARP4 AQR PAWR SCYL2 SETD3 ZNF654 USP38 ZNF14 PLCG2 ICE1 ZNF184 ZNF410 CAMSAP1 EXOC6 ZFYVE16 GID8 ADGRG6 ZNF398 FANCM
